Organism: Homo sapiens
Source: Harmonizome dataset DGIdb Drug Targets 2026
Set type: drug
Association: protein-drug associations by data aggregation and curation
Measurement: association by data aggregation

Genes (8):
CYP24A1, UGT1A3, CYP27B1, GTF2E1, GC, ABCC2, VDR, AR

Gene set: DEFERASIROX
Link: https://dgidb.org/results?searchType=drug&searchTerms=DEFERASIROX
